# Wilms Tumor

Organism: Homo sapiens
Source: Harmonizome dataset CTD Gene-Disease Associations
Set type: disease
Association: gene-disease associations by manual literature curation
Measurement: association by literature curation

Genes (111):
- GLIPR1 (GLI pathogenesis related 1)
- GPC3 (glypican 3)
- WT1 (WT1 transcription factor)
- IGF2 (insulin like growth factor 2)
- VHL (von Hippel-Lindau tumor suppressor)
- CTNNB1 (catenin beta 1)
- BRCA2 (BRCA2 DNA repair associated)
- MYC (MYC proto-oncogene, bHLH transcription factor)
- TNF (tumor necrosis factor)
- IL6 (interleukin 6)
- TFAP2A (transcription factor AP-2 alpha)
- GADD45A (growth arrest and DNA damage inducible alpha)
- ABCB1 (ATP binding cassette subfamily B member 1)
- TOP2A (DNA topoisomerase II alpha)
- BCL2 (BCL2 apoptosis regulator)
- STAT1 (signal transducer and activator of transcription 1)
- ABCG2 (ATP binding cassette subfamily G member 2 (JR blood group))
- NQO1 (NAD(P)H quinone dehydrogenase 1)
- EPHX1 (epoxide hydrolase 1)
- CAT (catalase)
- JUN (Jun proto-oncogene, AP-1 transcription factor subunit)
- TAP1 (transporter 1, ATP binding cassette subfamily B member)
- BAX (BCL2 associated X, apoptosis regulator)
- ERBB2 (erb-b2 receptor tyrosine kinase 2)
- BTG2 (BTG anti-proliferation factor 2)
- MGMT (O-6-methylguanine-DNA methyltransferase)
- TNFRSF10B (TNF receptor superfamily member 10b)
- BCL2L1 (BCL2 like 1)
- CYP1A2 (cytochrome P450 family 1 subfamily A member 2)
- CDKN1A (cyclin dependent kinase inhibitor 1A)
- GSTP1 (glutathione S-transferase pi 1)
- TYMS (thymidylate synthetase)
- SMAD2 (SMAD family member 2)
- IL1B (interleukin 1 beta)
- CDKN2A (cyclin dependent kinase inhibitor 2A)
- CDC6 (cell division cycle 6)
- GSTM1 (glutathione S-transferase mu 1)
- GDF15 (growth differentiation factor 15)
- ABCC3 (ATP binding cassette subfamily C member 3)
- FDFT1 (farnesyl-diphosphate farnesyltransferase 1)
- ALDH1A1 (aldehyde dehydrogenase 1 family member A1)
- MDM2 (MDM2 proto-oncogene)
- TP53 (tumor protein p53)
- HMOX1 (heme oxygenase 1)
- LGALS3 (galectin 3)
- CASP2 (caspase 2)
- STMN1 (stathmin 1)
- ID3 (inhibitor of DNA binding 3)
- CCNG1 (cyclin G1)
- CYP3A5 (cytochrome P450 family 3 subfamily A member 5)
- CFLAR (CASP8 and FADD like apoptosis regulator)
- HMGA2 (high mobility group AT-hook 2)
- SPATA18 (spermatogenesis associated 18)
- RELN (reelin)
- TGFB2 (transforming growth factor beta 2)
- BAK1 (BCL2 antagonist/killer 1)
- ABCC1 (ATP binding cassette subfamily C member 1 (ABCC1 blood group))
- SGK1 (serum/glucocorticoid regulated kinase 1)
- RBM17 (RNA binding motif protein 17)
- AKAP12 (A-kinase anchoring protein 12)
- FOS (Fos proto-oncogene, AP-1 transcription factor subunit)
- PTGS2 (prostaglandin-endoperoxide synthase 2)
- CD44 (CD44 molecule (IN blood group))
- NR1I2 (nuclear receptor subfamily 1 group I member 2)
- NEDD9 (neural precursor cell expressed, developmentally down-regulated 9)
- PRKDC (protein kinase, DNA-activated, catalytic subunit)
- FASLG (Fas ligand)
- UGCG (UDP-glucose ceramide glucosyltransferase)
- ABCC2 (ATP binding cassette subfamily C member 2)
- BCL2A1 (BCL2 related protein A1)
- SAT1 (spermidine/spermine N1-acetyltransferase 1)
- MLLT3 (MLLT3 super elongation complex subunit)
- EOMES (eomesodermin)
- PCNA (proliferating cell nuclear antigen)
- GCLC (glutamate-cysteine ligase catalytic subunit)
- REV3L (REV3 like, DNA directed polymerase zeta catalytic subunit)
- LHX2 (LIM homeobox 2)
- FAS (Fas cell surface death receptor)
- SLC22A5 (solute carrier family 22 member 5)
- H2AX (H2A.X variant histone)
- GJA1 (gap junction protein alpha 1)
- VIM (vimentin)
- HRAS (HRas proto-oncogene, GTPase)
- POLQ (DNA polymerase theta)
- FRMD4A (FERM domain containing 4A)
- VEGFA (vascular endothelial growth factor A)
- NRP1 (neuropilin 1)
- INA (internexin neuronal intermediate filament protein alpha)
- MACF1 (microtubule actin crosslinking factor 1)
- MCM6 (minichromosome maintenance complex component 6)
- CCND1 (cyclin D1)
- DUSP1 (dual specificity phosphatase 1)
- SOD2 (superoxide dismutase 2)
- CYP1A1 (cytochrome P450 family 1 subfamily A member 1)
- TNFSF10 (TNF superfamily member 10)
- POR (cytochrome p450 oxidoreductase)
- FANCG (FA complementation group G)
- PRNP (prion protein (Kanno blood group))
- CCNA2 (cyclin A2)
- NR0B1 (nuclear receptor subfamily 0 group B member 1)
- EIF3A (eukaryotic translation initiation factor 3 subunit A)
- RUNX3 (RUNX family transcription factor 3)
- IFNG (interferon gamma)
- AKT1 (AKT serine/threonine kinase 1)
- CDK2 (cyclin dependent kinase 2)
- DCT (dopachrome tautomerase)
- S100A8 (S100 calcium binding protein A8)
- TOP2B (DNA topoisomerase II beta)
- EPO (erythropoietin)
- RPS27L (ribosomal protein S27 like)
- CYP3A4 (cytochrome P450 family 3 subfamily A member 4)

Link: http://ctdbase.org/detail.go?type=disease&acc=MESH:D009396
